Gene set: amyloid plaque
Species: Homo sapiens
Database: Harmonizome dataset TISSUES Text-mining Tissue Protein Expression Evidence Scores
Description: A plaque consisting of tangles of amyloid protein in nervous tissue (a pathological mark of Alzheimer's disease). (BRENDA Tissue and Enzyme Source Ontology, BTO_0002774)
Set type: tissue
Association: protein-tissue associations from automated text-mining of biomedical literature
Measurement: association by text-mining

Genes (225):
APP, PSEN1, BACE1, PRNP, APOE, COL25A1, MAPT, IDE, NCSTN, APH1A, YWHAQ, PSEN2, ITM2B, BACE2, AP1G1, ADAM10, MME, ACHE, APLP1, IAPP, SYP, CYP46A1, PSENEN, APLP2, BCHE,
CTSB, RTN3, CSTB, CDK5, PHF1, APBB1, HECTD2, SLC30A3, PICALM, APCS, LDLR, SERPINB1, IL1B, APBA1, ABCA1, SDC2, NGFR, NIPSNAP2, CLU, GFAP, ADAM9, BDNF, DBN1, MAP2, CTSD,
GGA1, NGF, RNF146, NOTCH1, A2M, LRRTM3, TTR, SNCB, IGHV3-30, PTPN5, ADAM17, PTPA, TMEM176B, GNAI1, S100A9, PEA15, DPYSL2, IL6, PRND, MAP4, TARDBP, SMUG1, AGER, CHAT, FURIN,
SNCA, APBB2, QPCT, S100B, SMPD3, SORT1, APBA2, NDUFB11, SLC18A3, AIF1, MELTF, TFEB, CHRNA4, PTGS2, GSK3A, GSN, SHC1, MAP1B, HSD17B10, AMT, COX10, SIGLEC11, RTN2, APBA3, MATN4,
CALHM1, AGRN, RHOT1, RELN, GSK3B, PLB1, SORL1, CD44, FSIP1, CMPK1, LONP1, C1S, TNF, NPTX1, GLO1, TNFRSF21, DCX, NRDC, PREP, SLC30A1, PKP4, COTL1, MMP9, HM13, ATP7A,
HPCAL1, GNAI3, TRIM32, GDF2, PIK3R3, INS, GNE, NRG1, RER1, ENTPD5, CASP3, STMN2, KIF5C, GRN, UBQLN1, GCOM1, GGA3, SNCG, NEU4, ITPKB, PRKACA, GIP, DEPTOR, FLOT1, CR1,
PNMA2, MIR212, BLMH, FANCD2, CD47, THOP1, EFNA4, MATN2, CLTB, OPA1, PPARG, UBE2L3, NEU1, CERT1, P4HB, ADAM12, DAPK3, PCSK1N, ST8SIA1, PACSIN1, FKBP7, FKBP9, DERL1, VSNL1, FKBP6,
ATP7B, NRGN, SYNJ1, MARCO, CTNNA3, IL1A, FKBP3, CLPB, RTN1, TFRC, SLC30A5, RAD18, INSR, PDIA6, AKT1, FUT9, ALB, RXRG, OGT, MIR107, SCG3, NOC2L, SULF2, PIK3CG, C1QA,
TMEFF2, IREB2, CA4, CST3, IRS4, CCL2, KIF1A, CA13, TOMM40, YWHAH, OGA, GCNT4, DNAH12, DNAH14, RXRB, SCARB1, TREM2, FKBP10, MGAT4C, CHN2, LAMA2, SERPINE2, C3, GAS6, APEX1
